double-strand break repair involved in meiotic recombination
Homo sapiens, Gene Ontology annotations

The repair of double-strand breaks in DNA via homologous and nonhomologous mechanisms to reform a continuous DNA helix that contributes to reciprocal meiotic recombination.

Identifier: GO:1990918
Parent terms: is a double-strand break repair; is a meiotic cell cycle process; part of reciprocal meiotic recombination
Aspect: biological process
Evidence codes: IBA biological aspect of ancestor; IDA direct assay; IEA electronic annotation; ISS sequence or structural similarity

Genes annotated directly (8):
- ZSWIM7 (zinc finger SWIM-type containing 7): involved in, IEA
- BRIP1 (BRCA1 interacting DNA helicase 1): involved in, IBA
- BRCA2 (BRCA2 DNA repair associated): involved in, IDA PMID:26976601; IDA PMID:39333100
- SPIDR (scaffold protein involved in DNA repair): involved in, IEA
- DMC1 (DNA meiotic recombinase 1): involved in, IDA PMID:15164066; IDA PMID:26976601; IEA
- PRDM9 (PR/SET domain 9): involved in, ISS
- BRME1 (break repair meiotic recombinase recruitment factor 1): involved in, IEA; ISS
- FANCD2 (FA complementation group D2): involved in, IBA

Genes annotated directly: involved in, ISS; IEA (4):
FIGNL1, FIRRM, HSF2BP, RAD51
